# regulation of neurotransmitter transport (GO:0051588)

Organism: Caenorhabditis elegans
Source: WormEnrichr library GO Biological Process GeneRIF
Set type: genes linked to the term through PubMed papers that mention both

Genes (29):
- atf-7 (Transcription factor atf-7)
- casy-1 (Calsyntenin C-terminal domain-containing protein;Secreted calsyntenin-1)
- cha-1 (Choline O-acetyltransferase)
- cho-1 (High-affinity choline transporter 1)
- cpx-1 (Putative complexin-1)
- daf-6 (SSD domain-containing protein)
- dat-1 (Sodium-dependent dopamine transporter)
- dkf-1 (Serine/threonine-protein kinase dkf-1)
- erg-28 (putative ergosterol biosynthetic protein 28 homolog)
- glr-1 (Glutamate receptor 1)
- itsn-1 (Intersectin-1;SH3 domain-containing protein)
- lgg-1 (Protein lgg-1)
- lgg-2 (Protein lgg;Protein lgg-2)
- pde-4 (Phosphodiesterase;putative 3',5'-cyclic-AMP phosphodiesterase pde-4)
- phb-1 (Mitochondrial prohibitin complex protein 1)
- pkc-2 (Protein kinase C;Protein kinase C-like 2)
- pmk-3 (Mitogen-activated protein kinase pmk-3;mitogen-activated protein kinase)
- slo-1 (BK channel;Calcium-activated potassium channel slo-1)
- slo-2 (RCK N-terminal domain-containing protein)
- snf-12 (Sodium-dependent transporter snf-12)
- sol-1 (Suppressor of lurcher protein 1)
- sta-2 (Signal transducer and activator of transcription b)
- tom-1 (Lethal giant larvae homologue 2 domain-containing protein;V-SNARE coiled-coil homology domain-containing protein)
- trt-1 (Telomerase reverse transcriptase)
- unc-13 (Phorbol ester/diacylglycerol-binding protein unc-13;Protein kinase C)
- unc-17 (Vesicular acetylcholine transporter unc-17)
- unc-18 (Acetylcholine regulator unc-18)
- unc-3 (Transcription factor unc-3)
- wsp-1 (CRIB domain-containing protein)
